Gene list: CSF1-CSF1R complex
Species: Homo sapiens
Database: Enrichr library Jensen COMPARTMENTS
Set type: proteins located in a subcellular compartment
Resource: http://compartments.jensenlab.org/

Genes (9):
- RAB5A (RAB5A, member RAS oncogene family)
- EGF (epidermal growth factor)
- TNFSF11 (TNF superfamily member 11)
- SOD1 (superoxide dismutase 1)
- CBL (Cbl proto-oncogene)
- CXCL12 (C-X-C motif chemokine ligand 12)
- CSF1 (colony stimulating factor 1)
- CSF1R (colony stimulating factor 1 receptor)
- RAB7A (RAB7A, member RAS oncogene family)
